Structure: vitelline duct
Species: Mus musculus
Database: Alliance of Genome Resources curated wild-type expression
Identifier: EMAPA:26139
Parent terms: part of umbilical cord
Aspect: anatomical structure

Genes expressed here (4):
- Cdh1 (cadherin 1): (TS14, immunohistochemistry) PMID:19100728; (TS15, immunohistochemistry) PMID:19100728
- Cdx2 (caudal type homeobox 2): (TS15, immunohistochemistry) PMID:19100728
- Mid2 (midline 2): (TS17, RNA in situ) PMID:26788540
- Samd1 (sterile alpha motif domain containing 1): (TS17, RT-PCR) PMID:36810619; (TS22, RT-PCR) PMID:36810619; 2 more
